Organism: Homo sapiens
Source: Harmonizome dataset CCLE Cell Line Gene Expression Profiles
Set type: cell line
Association: gene-cell line associations by differential expression of gene across cell lines
Measurement: gene expression by microarray

High expression (180):
LOC100288123, KYAT1, ANKRD30BL, DNAJC25, TBC1D13, PCDHB6, SLC6A6, ABHD4, MEGF9, COA8, HHIPL2, NR0B1, AK1, COMMD7, KIAA0319, ADAT3, CYP4F11, PCDHB18P, GLA, NDUFA13, SNX21, BLVRB, OTX1, TKT, TUBA4A,
NDRG3, HMOX1, ABCA4, AMZ1, DNAH12, PTGR1, HCAR1, PCDHB15, PCDHB17P, PDGFD, HPS3, TMOD1, EID3, PROS1, VPS4A, NXT2, UQCC5, NDRG4, CHIA, AHNAK2, HOATZ, ALDH3A2, AKR1C1, WNT7B, DOCK3,
RTL8A, IDH1-AS1, ZBTB43, PCDHB3, CDO1, LOC100130111, ATP6V0D1, TMEM64, KIF3C, NRG1, PDE12, CSF1, PCDHB5, SPARCL1, CEP250, EEIG1, FBXO32, CFAP95, EMC3, ENTREP1, NAMPT, CTAG2, GSR, ANXA2R, SMIM10,
NUDT7, GFPT2, PPP4R1L, NUDT9, GPC1, VSIG10, ZSWIM1, SLC47A1, CMBL, LVRN, OR51B5, MAP3K20, ENDOG, SH3GLB1, CDKL2, MFF, SPATA22, GFRA1, NDUFA8, CTSA, PCDHB7, G6PD, MRPL41, COX14, SPATA24,
AKR1C2, NSUN3, UGDH, NXPE3, GPI, PLAAT5, RNF115, ASB5, WFDC10B, CBR1, SCAND1, PCDHA3, PLPP1, MAFG, MSC, JAKMIP3, LOC100132356, OR51B4, TXN, GPX4, FTH1, OSGIN1, NIM1K, TRIM47, HRCT1,
STOM, CYP4F2, NGEF, LRRC8A, RPGRIP1, BBX, ALDH1A2, ARRDC1-AS1, WFDC3, SYT5, ZDHHC9, GTPBP8, CCNB3, PCDHB13, AOPEP, HADHA, ABHD8, ADGRG2, KCNMB4, LAMTOR5, ATP6V1A, IL17RC, GSS, MRPL34, URB1-DT,
IQSEC2, CHRNA9, GIPC1, SHOC1, TCEA2, CCL26, UAP1L1, DNTTIP1, TDP2, CERT1, VWDE, SFTPD, CYP26A1, TRIM54, TENT5B, GUCY1A2, MVB12B, ACOT13, NECAB2, RIT1, SLC4A1AP, HTATIP2, SNTA1, PCDHAC1, FNDC4,
PCOLCE2, CLDN8, LINC00294, STBD1, SNX8

Low expression (136):
KTI12 NSMCE1 RFX5 ALKAL2 EDEM3 ACSBG1 HAUS3 TPP1 RRN3 AMMECR1L PARP6 ACADL BRMS1 TLNRD1 CCNT2 ARL6IP6 C12orf57 WHR1 TDP1 RUSF1 DCAF12L1 WWP2 TCEAL8 PEX7 NAA15
BTN2A1 CPAMD8 TBC1D24 NOM1 CLYBL ALG6 FIP1L1 MRPS18B ANKS3 LOC100506730 LRRC66 H3C4 BRPF3 STK35 TRPT1 ZNF213 NFKBIE THUMPD1 MAEA CHRM5 WDR33 TASP1 ZRANB3 SPSB3 LOC100128554
ITFG2 SCAF8 RNPS1 CLEC4A MARF1 GPR78 RNMT UBALD2 UGGT1 SMARCA4 CBX3P2 ZNF263 RTL3 IL17A C6orf89 LRFN5 SHC4 BORCS5 CDK5RAP3 EFCAB11 TNFSF13B HIC2 RBM8A TMEM42 GRK4
CCS ABCB4 OTOF PDPK1 LOC100507033 FAM209B AKAP17A KIZ ZCCHC7 NFYA MRPS18A PAGR1 ZNF500 ANKRD46 CDC5L FOXP4 KLHL25 ARFGAP2 ZNF768 RAB3GAP1 TSEN54 FAM193A LRRC47 ATP2B1 EARS2
RXRB SDE2 P3H4 DACH1 SLC28A2 CWC27 RGL2 NUDT16L1 LOC151121 USP7 MED28 CREG2 TPM3 HINFP E2F3 ASMT HTN1 R3HDM1 PRPF40A ZNF384 PPP3CB MST1 ZFHX4 MMACHC SNRPB2
CCDC30 RANBP9 SSX1 DPP10 BTBD17 TBX15 AZGP1 GTPBP2 CIRBP ZBTB24 NME3

Set: NCIH1793
disease: adenocarcinoma; non-small cell lung cancer (Cell Line Ontology, CLO_0008020)
